G protein-coupled glutamate receptor signaling pathway (GO:0007216)
Mus musculus, miEAA, GO Annotations indirect mature

microRNAs (60):
mmu-let-7b-5p, mmu-miR-100-5p, mmu-miR-105, mmu-miR-129-5p, mmu-miR-148a-3p, mmu-miR-148b-3p, mmu-miR-149-5p, mmu-miR-150-5p, mmu-miR-152-3p, mmu-miR-181a-5p, mmu-miR-181b-5p, mmu-miR-181c-5p, mmu-miR-181d-5p, mmu-miR-1897-5p, mmu-miR-1960, mmu-miR-199a-3p, mmu-miR-223-3p, mmu-miR-26a-5p, mmu-miR-290a-5p, mmu-miR-291a-3p, mmu-miR-292a-5p, mmu-miR-294-3p, mmu-miR-295-3p, mmu-miR-297a-5p, mmu-miR-298-5p,
mmu-miR-302a-3p, mmu-miR-302b-3p, mmu-miR-302d-3p, mmu-miR-3071-5p, mmu-miR-3074-2-3p, mmu-miR-3082-3p, mmu-miR-3087-3p, mmu-miR-30e-5p, mmu-miR-3110-5p, mmu-miR-329-3p, mmu-miR-362-3p, mmu-miR-3969, mmu-miR-425-5p, mmu-miR-466d-5p, mmu-miR-466f-3p, mmu-miR-466i-3p, mmu-miR-466i-5p, mmu-miR-466k, mmu-miR-466l-3p, mmu-miR-466l-5p, mmu-miR-466m-3p, mmu-miR-466n-3p, mmu-miR-466o-3p, mmu-miR-466q, mmu-miR-5125,
mmu-miR-5127, mmu-miR-676-3p, mmu-miR-677-5p, mmu-miR-709, mmu-miR-743a-3p, mmu-miR-743b-3p, mmu-miR-758-3p, mmu-miR-876-5p, mmu-miR-99a-5p, mmu-miR-99b-5p
